hsa-miR-2054
Homo sapiens, Harmonizome dataset TargetScan Predicted Nonconserved microRNA Targets

microRNA 2054. microRNAs (miRNAs) are short (20-24 nt) non-coding RNAs that are involved in post-transcriptional regulation of gene expression in multicellular organisms by affecting both the stability and translation of mRNAs. miRNAs are transcribed by RNA polymerase II as part of capped and polyadenylated primary transcripts (pri-miRNAs) that can be either protein-coding or non-coding. The primary transcript is cleaved by the Drosha ribonuclease III enzyme to produce an approximately 70-nt stem-loop precursor miRNA (pre-miRNA), which is further cleaved by the cytoplasmic Dicer ribonuclease to generate the mature miRNA and antisense miRNA star (miRNA*) products. The mature miRNA is incorporated into a RNA-induced silencing complex (RISC), which recognizes target mRNAs through imperfect base pairing with the miRNA and most commonly results in translational inhibition or destabilization of the target mRNA. The RefSeq represents the predicted microRNA stem-loop. [provided by RefSeq, Sep 2009] (NCBI Entrez Gene Database, 100302267)

Link: http://www.targetscan.org/cgi-bin/targetscan/vert_70/targetscan.cgi?mirg=hsa-miR-2054
Set type: microRNA
Association: target gene-microRNA associations predicted using nonconserved miRNA seed sequences
Measurement: association by computational motif search

Genes (413):
ARSK, PCDHGB7, PIGN, MUC17, LRRC8D, SUSD5, UPRT, CCDC90B, HGF, PNPT1, SPACA1, DCLRE1B, FBXO22, USP31, SELENOS, POMP, G0S2, ARSB, PLEKHA8, WASF1, S1PR1, FBXO30, DTHD1, LGALS8, DISC1,
POLE2, MMRN1, LEKR1, RBM27, C1QTNF9, CEP19, ZNF571, PLAUR, PTBP2, RAPGEF4, MAPK9, NFATC4, COPA, MCMDC2, EVC2, OMA1, MRPS31, NSMCE3, CATSPERE, ACVR1C, CCER1, METTL23, ADCY10, SPAG9, TMEM100,
ARHGAP11A, FDX1, GNG10, PGAP1, ZNF254, PPP1R8, KCNC2, PLN, ALG2, ZMYND11, PACRGL, DIRAS2, ZCWPW2, DNAJC25-GNG10, CRACD, TM4SF4, N4BP3, FILIP1, NIN, APLF, ADAMTS3, FBXO36, CSGALNACT2, HNRNPLL, GIMAP2,
AP1AR, STRAP, AADAC, LURAP1L, RNF141, NET1, TTC14, HEMGN, SLFN14, ESCO1, ZBTB1, ARRDC4, THAP6, NETO2, RNF139, STAU2, TLCD4-RWDD3, STRIP2, LRRC31, CECR2, GTPBP4, ANGPT1, LPP, ZNF91, DCLRE1C,
ADSS2, UGT2B4, FMR1, CYB5D1, POF1B, RB1CC1, SMC5, TUBGCP5, OLR1, KRTAP7-1, RASSF10, WDR17, TPTE, SPDYE3, NADK2, PUM1, MED23, KIAA0825, PTX3, ATXN2L, SPEF2, CD58, BAG1, OGG1, PKD1L1-AS1,
ADGRG2, CXCL5, NAALADL2, GPR160, ZNF451, OSGEPL1, NT5DC1, SLC5A12, LAMA4, RADX, SIRT1, SNRNP27, COL15A1, MRPL50, SEC24A, ZBTB49, GPC6, SMIM9, QKI, KRCC1, REDIC1, MTHFD2L, XRCC5, ASCC3, SPDYE6,
REST, SPDYE5, FLVCR1, SPDYE1, TAF5, SYCP2, STAM, CCN3, FNDC3A, TSTD3P, BRWD1, DACH1, SSBP2, PKD1L2, TBC1D32, LILRB5, DEFB132, CARF, PHF14, FAM170B, DDI1, VEZF1, C1orf141, TAF9, HLA-DRA,
GLT8D2, MCM8, MTM1, SPRY2, KRABD5, CERK, RANBP2, C6orf62, MAGI3, MAGI1, ARHGAP12, MIMS1, LARP1B, LEPROTL1, GRM6, STXBP5, SLC13A1, AGPAT5, KLF10, MAP9, EIF3J, KRTAP24-1, C5, HRNR, POTEA,
HDIP1, TUSC3, TNPO1, CATSPERT, CD200R1, DCLK1, HMGCLL1, ACSL5, EID2, DOCK7, NR4A2, SCRN3, LGALS3, GYS2, CSRNP3, SLAIN2, DGKE, ADO, SPATA6, ANXA5, IFRD2, YWHAZ, ARMC5, MAPK7, MTFMT,
PASK, ADAMTS1, ATP23, N4BP2, GTF2IRD2B, NAA35, CNTN3, SMARCAD1, HMCN1, RNPC3, MNDA, MS4A7, NUDT10, MICB, LSM8, EDIL3, RBM26, SFMBT1, MDH1B, C9orf85, NR1D2, TCEAL9, ZNF304, PDE11A, ZNF276,
KNTC1, SLIT3, TCEAL7, NOAZFP, YME1L1, ST3GAL5, GNRHR, JAK2, ZNF587, SLC22A5, IL33, DCAF12L1, LYRM7, BBS7, TET2, FAM222A, HSPA13, ZNF568, PRKCI, KLK7, THSD4, TMEM168, SMIM15, KCNJ8, HAUS3,
ZNF43, DRAM1, ELOVL7, CCDC68, EFCAB13, MCFD2, MTAP, TRIM49, NOM1, SAMD7, TRIM49C, ZNF658, KCNA4, CTBS, DORIP1, RBM5, SLC9B2, PIN4, TUBE1, FGF14, MORC3, ZNF331, SNAPC1, MTREX, IPMK,
GTF2IRD2, C2CD5, SRSF12, SLCO2B1, BTNL8, RNLS, PRG4, RBM7, ADCYAP1, DCAF4L2, TCEAL8, RP2, MKKS, CYP3A43, GYPA, LILRB4, SSH2, COL4A3, LZTFL1, TMPRSS11E, SELENOF, PHLPP1, OXR1, ALG10B, KIAA0586,
CIPC, TMBIM4, SHOC2, EEA1, MPDZ, KLRD1, SLC6A15, CYP51A1, MINDY3, SCAMP1, TNFSF10, SYNPO2, ZNF415, EPB41L5, COX15, ZFAND1, LILRB2, CCDC91, C9orf57, PGM2L1, BBS9, SHC1, H2BW2, ZXDA, MSTN,
ABCC9, LYRM4, UTP25, TP53TG3, FZD6, LGALSL, GDAP2, METTL8, MOB1B, LMBRD2, MORC1, SGMS2, MSN, ZBTB41, FAM76A, SDCBP, PPP2CA, SEMA6D, SLC10A2, CD36, TLR10, TP53TG3B, SCML1, PRR23A, EGF,
TENT5D, ANKRD34C, ABRA, NETO1, ZXDB, SCEL, NFYA, STOX1, ASPH, QPCT, TAGAP, FUT9, ZNF605, GALNT15, PRTG, PLPP5, USP45, ZNF518A, DIPK2A, NARS2, TCF24, ING1, PLCB1, LYPLA1, ZNF175,
ACVR1, WIPI1, ZNF280D, PCDHB7, ZNF676, SCARB2, IGSF5, ITGAV, ANAPC16, LRP2, BKGD, EYS, EXOC2
